Disease: orofaciodigital syndrome IX
Species: Rattus norvegicus
Database: Alliance of Genome Resources disease annotations
Description: An orofaciodigital syndrome that is characterized by highly arched palate with bifid tongue, harmartomatous tongue, hypertelorism, telecanthus, strabismus, bifid nasal tip, short stature, bifid halluces, forked metatarsal, polydactyly, mild intellectual deficit and specific retinal abnormalities, and has material basis in autosomal recessive inheritance.
Identifier: DOID:0060382
Synonyms: OFD9; OFDS IX; oral-facial-digital syndrome 9; oral facial digital syndrome, type IX; oral-facial-digital syndrome with retinal abnormalities; orofaciodigital syndrome 9
Parent terms: is a autosomal recessive disease; is a orofaciodigital syndrome; is a Genetic Skin Diseases
Evidence codes: IEA electronic annotation

Associated genes (1):
- Tbc1d32 (TBC1 domain family, member 32): implicated via orthology, IEA based on TBC1D32 (Hsa)
